# signal peptidase activity

Organism: Macaca mulatta
Source: Gene Ontology annotations
Aspect: molecular function
Evidence codes: IEA electronic annotation

An endopeptidase that cleaves a hydrophobic, N-terminal signal or leader sequences from mitochondrial, secreted and periplasmic proteins.

Genes annotated directly: enables, IEA (6):
FURIN, SEC11C, PMPCB, SEC11A, LOC696079, IMMP2L

Identifier: GO:0009003
Parent terms: is a endopeptidase activity
